Organism: Homo sapiens
Source: Probes & Drugs

Targets (5):
- CHRM1 (cholinergic receptor muscarinic 1): biochemical pActivity 7.2
- CHRM2 (cholinergic receptor muscarinic 2): biochemical pActivity 7.2
- CHRM3 (cholinergic receptor muscarinic 3): biochemical pActivity 7.2
- CHRM5 (cholinergic receptor muscarinic 5): biochemical pActivity 7.2
- CHRM4 (cholinergic receptor muscarinic 4): biochemical pActivity 7.2

Compound: PD162711
